Disease: mitochondrial DNA depletion syndrome 14
Species: Rattus norvegicus
Database: Rat Genome Database disease ontology annotations
Description: A mitochondrial DNA depletion syndrome that is characterized by severe lethal infantile mitochondrial encephalomyopathy and hypertrophic cardiomyopathy, with hypotonia and peripheral hypertonia with opisthotonic posturing, as well as feeding difficulties and profound neurodevelopmental delay, and has material basis in homozygous mutation in the OPA1 mitochondrial dynamin like GTPase gene on chromosome 3q29.
Identifier: DOID:0080336
Synonyms: mitochondrial DNA depletion syndrome 14 (cardioencephalomyopathic type); mitochondrial DNA depletion syndrome 14 (encephalocardiomyopathic type); MTDPS14
Parent terms: is a mitochondrial DNA depletion syndrome; is a mitochondrial myopathy; is a mitochondrial encephalomyopathy
Evidence codes: ISO sequence orthology

Genes annotated directly (1):
- Opa1 (OPA1, mitochondrial dynamin like GTPase): ISO from OMIM; ISO from ClinVar PMID:11017079
